Organism: Homo sapiens
Source: Harmonizome dataset Sanger Dependency Map Cancer Cell Line Proteomics
Set type: cell line
Association: gene-cell line associations by differential expression of genes across cell lines
Measurement: protein expression by mass spectrometry

Higher abundance (100):
- HDAC1 (histone deacetylase 1)
- NFKB1 (nuclear factor kappa B subunit 1)
- MVD (mevalonate diphosphate decarboxylase)
- TNFAIP8 (TNF alpha induced protein 8)
- CSF3 (colony stimulating factor 3)
- ITGB5 (integrin subunit beta 5)
- UBE2A (ubiquitin conjugating enzyme E2 A)
- IDI1 (isopentenyl-diphosphate delta isomerase 1)
- RAB35 (RAB35, member RAS oncogene family)
- RAB8B (RAB8B, member RAS oncogene family)
- CSK (C-terminal Src kinase)
- FRRS1 (ferric chelate reductase 1)
- USP7 (ubiquitin specific peptidase 7)
- PIK3AP1 (phosphoinositide-3-kinase adaptor protein 1)
- BLMH (bleomycin hydrolase)
- TERF2 (telomeric repeat binding factor 2)
- ARPC4 (actin related protein 2/3 complex subunit 4)
- MROH2B (maestro heat like repeat family member 2B)
- SWAP70 (switching B cell complex subunit SWAP70)
- CRLF3 (cytokine receptor like factor 3)
- BUB3 (BUB3 mitotic checkpoint protein)
- SERPINA10 (serpin family A member 10)
- CNOT6L (CCR4-NOT transcription complex subunit 6 like)
- ARPC3 (actin related protein 2/3 complex subunit 3)
- ZKSCAN2 (zinc finger with KRAB and SCAN domains 2)
- HMGCS1 (3-hydroxy-3-methylglutaryl-CoA synthase 1)
- IGHG4 (immunoglobulin heavy constant gamma 4 (G4m marker))
- RBBP4 (RB binding protein 4, chromatin remodeling factor)
- PPP1CA (protein phosphatase 1 catalytic subunit alpha)
- TTC27 (tetratricopeptide repeat domain 27)
- CASP6 (caspase 6)
- ARHGAP25 (Rho GTPase activating protein 25)
- RNF181 (ring finger protein 181)
- CSNK2B (casein kinase 2 beta)
- COTL1 (coactosin like F-actin binding protein 1)
- CBFB (core-binding factor subunit beta)
- KPNA2 (karyopherin subunit alpha 2)
- KPNB1 (karyopherin subunit beta 1)
- TK1 (thymidine kinase 1)
- EPS15L1 (epidermal growth factor receptor pathway substrate 15 like 1)
- PSME2 (proteasome activator subunit 2)
- CNN2 (calponin 2)
- CASP3 (caspase 3)
- ECI2 (enoyl-CoA delta isomerase 2)
- RPIA (ribose 5-phosphate isomerase A)
- GTSF1 (gametocyte specific factor 1)
- PNRC1 (proline rich nuclear receptor coactivator 1)
- FNBP1 (formin binding protein 1)
- CSNK2A2 (casein kinase 2 alpha 2)
- E2F4 (E2F transcription factor 4)
- REL (REL proto-oncogene, NF-kB subunit)
- VASP (vasodilator stimulated phosphoprotein)
- DNAJC7 (DnaJ heat shock protein family (Hsp40) member C7)
- FDPS (farnesyl diphosphate synthase)
- ARPC1B (actin related protein 2/3 complex subunit 1B)
- STK4 (serine/threonine kinase 4)
- SYK (spleen associated tyrosine kinase)
- RANBP6 (RAN binding protein 6)
- ITGAL (integrin subunit alpha L)
- NPEPPS (aminopeptidase puromycin sensitive)
- ACLY (ATP citrate lyase)
- DAXX (death domain associated protein)
- ARPC2 (actin related protein 2/3 complex subunit 2)
- LOC100418640
- PLEKHF2 (pleckstrin homology and FYVE domain containing 2)
- LCP1 (lymphocyte cytosolic protein 1)
- TMSB4X (thymosin beta 4 X-linked)
- NME7 (NME/NM23 family member 7)
- KLHL40 (kelch like family member 40)
- CREB1 (cAMP responsive element binding protein 1)
- BPNT1 (3'(2'), 5'-bisphosphate nucleotidase 1)
- STX7 (syntaxin 7)
- ACTR3 (actin related protein 3)
- LOC105375484 (uncharacterized LOC105375484)
- GPR45 (G protein-coupled receptor 45)
- ACTR2 (actin related protein 2)
- DCK (deoxycytidine kinase)
- PI4KA (phosphatidylinositol 4-kinase alpha)
- IRF8 (interferon regulatory factor 8)
- GGA2 (golgi associated, gamma adaptin ear containing, ARF binding protein 2)
- HRCT1 (histidine rich carboxyl terminus 1)
- GRHPR (glyoxylate and hydroxypyruvate reductase)
- ITSN2 (intersectin 2)
- IRF4 (interferon regulatory factor 4)
- YBX1 (Y-box binding protein 1)
- EPHB4 (EPH receptor B4)
- HAT1 (histone acetyltransferase 1)
- RFC2 (replication factor C subunit 2)
- TERF2IP (TERF2 interacting protein)
- DNMT1 (DNA methyltransferase 1)
- ABHD14B (abhydrolase domain containing 14B)
- GTF2F2 (general transcription factor IIF subunit 2)
- GRB2 (growth factor receptor bound protein 2)
- SNAP23 (synaptosome associated protein 23)
- POU3F4 (POU class 3 homeobox 4)
- RFTN1 (raftlin, lipid raft linker 1)
- DUT (deoxyuridine triphosphatase)
- IPO5 (importin 5)
- EHD1 (EH domain containing 1)
- KPNA7 (karyopherin subunit alpha 7)

Lower abundance (98):
- RPS6KA1 (ribosomal protein S6 kinase A1)
- ARID2 (AT-rich interaction domain 2)
- ZGPAT (zinc finger CCCH-type and G-patch domain containing)
- PDP1 (pyruvate dehydrogenase phosphatase catalytic subunit 1)
- CTSB (cathepsin B)
- NUCB2 (nucleobindin 2)
- USP42 (ubiquitin specific peptidase 42)
- EXOC5 (exocyst complex component 5)
- ALG2 (ALG2 alpha-1,3/1,6-mannosyltransferase)
- SMARCA2 (SWI/SNF related BAF chromatin remodeling complex subunit ATPase 2)
- THEM6 (thioesterase superfamily member 6)
- TMX2 (thioredoxin related transmembrane protein 2)
- SMARCD1 (SWI/SNF related BAF chromatin remodeling complex subunit D1)
- PEG10 (paternally expressed 10)
- WIZ (WIZ zinc finger)
- LAS1L (LAS1 like ribosome biogenesis factor)
- TGFBI (transforming growth factor beta induced)
- COLGALT2 (collagen beta(1-O)galactosyltransferase 2)
- MTIF2 (mitochondrial translational initiation factor 2)
- HSP90B1 (heat shock protein 90 beta family member 1)
- MRPL45 (mitochondrial ribosomal protein L45)
- YKT6 (YKT6 vesicular SNARE protein)
- AGTRAP (angiotensin II receptor associated protein)
- GALNT2 (polypeptide N-acetylgalactosaminyltransferase 2)
- MPST (mercaptopyruvate sulfurtransferase)
- PSME4 (proteasome activator subunit 4)
- NDUFS8 (NADH:ubiquinone oxidoreductase core subunit S8)
- ARL2 (ARF like GTPase 2)
- CAAP1 (caspase activity and apoptosis inhibitor 1)
- MYO7A (myosin VIIA)
- PIGK (phosphatidylinositol glycan anchor biosynthesis class K)
- LOC105376797
- NDUFB5 (NADH:ubiquinone oxidoreductase subunit B5)
- CDKL5 (cyclin dependent kinase like 5)
- SNTB2 (syntrophin beta 2)
- ADAM9 (ADAM metallopeptidase domain 9)
- GTF3C2 (general transcription factor IIIC subunit 2)
- LOC105375357
- EMC2 (ER membrane protein complex subunit 2)
- ACTN1 (actinin alpha 1)
- PALLD (palladin, cytoskeletal associated protein)
- RAF1 (Raf-1 proto-oncogene, serine/threonine kinase)
- ACOT9 (acyl-CoA thioesterase 9)
- KAT8 (lysine acetyltransferase 8)
- ARHGEF1 (Rho guanine nucleotide exchange factor 1)
- DHX33 (DEAH-box helicase 33)
- CNOT12 (CCR4-NOT transcription complex subunit 12)
- BRD8 (bromodomain containing 8)
- EHMT2 (euchromatic histone lysine methyltransferase 2)
- GTPBP10 (GTP binding protein 10)
- RCN1 (reticulocalbin 1)
- CIP2A (cellular inhibitor of PP2A)
- TJP2 (tight junction protein 2)
- PYCR1 (pyrroline-5-carboxylate reductase 1)
- SCARB2 (scavenger receptor class B member 2)
- TOR1AIP1 (torsin 1A interacting protein 1)
- VAMP3 (vesicle associated membrane protein 3)
- MBTD1 (mbt domain containing 1)
- NCOR2 (nuclear receptor corepressor 2)
- NCBP2 (nuclear cap binding protein subunit 2)
- SCO1 (synthesis of cytochrome C oxidase 1)
- POLR3C (RNA polymerase III subunit C)
- TXNL4A (thioredoxin like 4A)
- SATB1 (SATB homeobox 1)
- ZNF638 (zinc finger protein 638)
- ATL2 (atlastin GTPase 2)
- MED14 (mediator complex subunit 14)
- TMX4 (thioredoxin related transmembrane protein 4)
- SLMAP (sarcolemma associated protein)
- ATP1B1 (ATPase Na+/K+ transporting subunit beta 1)
- CCDC170 (coiled-coil domain containing 170)
- CORO1C (coronin 1C)
- AGO2 (argonaute RISC catalytic component 2)
- TANK (TRAF family member associated NFKB activator)
- MAZ (MYC associated zinc finger protein)
- ALDH2 (aldehyde dehydrogenase 2 family member)
- FBLIM1 (filamin binding LIM protein 1)
- PTK7 (protein tyrosine kinase 7 (inactive))
- BTNL8 (butyrophilin like 8)
- PTPRA (protein tyrosine phosphatase receptor type A)
- TMEM9 (transmembrane protein 9)
- EXOC2 (exocyst complex component 2)
- NSL1 (NSL1 component of MIS12 kinetochore complex)
- NHSL3 (NHS like 3)
- FLNA (filamin A)
- GPRIN1 (G protein regulated inducer of neurite outgrowth 1)
- DLG1 (discs large MAGUK scaffold protein 1)
- RAB4A (RAB4A, member RAS oncogene family)
- BEND3 (BEN domain containing 3)
- OXSM (3-oxoacyl-ACP synthase, mitochondrial)
- HOOK1 (hook microtubule tethering protein 1)
- DNAJC16 (DnaJ heat shock protein family (Hsp40) member C16)
- MTFR1L (mitochondrial fission regulator 1 like)
- AK3 (adenylate kinase 3)
- DNAJB2 (DnaJ heat shock protein family (Hsp40) member B2)
- ANAPC1 (anaphase promoting complex subunit 1)
- QSOX2 (quiescin sulfhydryl oxidase 2)
- FSCN1 (fascin actin-bundling protein 1)

Gene set: WSU-NHL
cell line derived from B-Cell Non-Hodgkin's Lymphoma Metastasis (Cell Model Passports, SIDM00412)
Link: https://cellmodelpassports.sanger.ac.uk/passports/SIDM00412
